Organism: Homo sapiens
Source: ChEA3 tissue library, all tissues
Content: genes co-expressed with the factor in samples of this tissue

Co-expressed genes (300):
SCNN1G SMIM35 ZNF426 U40455.1 BEX5 MTCO3P39 GLRA3 TRNAU1AP MRPL2P1 DLK2 PPIL3 RP3-399J4.4 HSPD1P9 USP27X PCDHA13 CCT6A2P ATF7IP2 DYNLT2B SMIM18 PPP1R3F TMEM14A TMEM35A DTD1 TCERG1L C2CD4C
NRIP3 COMMD10 ANOS2P TMEM151B NUDT4B NUDT4P2 USP26 DEDD STMN2 PRDM5 UBE2F RXRG DPY19L1P2 HAUS1 AK6P1 TMSB10 ELAVL4 RP11-484L7.2 ATP6V1D PLCXD3 RP11-10G12.2 CLRN1 B3GALT2 PPATP1 EPHX4
CH17-385C13.2 ZNF365 PSMB2 PTS ZNF214 AASDHPPT TVP23A KIF21B NPM1P33 COX7C RP11-680E19.1 TIMM17B ISCA2 ZIK1 VENTX ADAM3B MAGOHB CCN6 THUMPD2 TAF9 ATP5PF RIMBP2 ADPRM MRPL35 AC013470.8
VPS9D1 KCNK15 VSX1 RP1-274L7.4 NRN1 FIZ1 TCEAL7 FANCF LCT COX7A2 POFUT1 PTDSS2 AOC1 SNAPC2 CALB2 ELOCP33 RP11-566K19.12 TAF11 RP11-690G19.4 RTN2 STAM2 ULK2 NNAT ARG2 RP11-531F16.3
NDUFC2-KCTD14 SCCPDH RP11-16F15.2 SEC11C PODNL1 NCALD KB-1980E6.2 METTL8 BRK1 GID4 RP11-382A20.3 DIABLO CDO1 GPANK1 PCNX1 FOXA1 ENTREP3 RP11-262M14.2 PDZK1P1 PDE1A PRDM15 TTLL2 SERINC4 TBPL1 AGBL4
RTN1 TEDDM1 CWC15 CTC-471F3.5 RBMS3 TSHZ2 CRMP1 COX16 ZNF385D RUFY3 BTBD8 TTLL1 ZSCAN1 MRPL55 RUNDC1 PDZRN3 ETF1P2 CENPT GNB5 PSMD14 SERTAD4BP CRYGS EEF1A1P31 PCDHGB8P MSL3
ARMCX1 RP5-1198O20.5 TMEM175 SSBP2 GABBR2 C12orf76 ARL14EP CTD-2010I16.1 FBXL2 TMTC4 EIF2S2P4 NDE1P2 ZNF669 DNAJB6 MYL10 FO538757.1 RP11-128B16.5 MADCAM1 RTN4 STOML1 ANKRD36C GTF2IP1 KLF7P1 NKX6-1 DNAJC12
CDC42 NMUR1 TARM1 SUMO2 HYKK EEF1A1P17 BEX3 ANKRD46 COX11 YWHAQP5 ADGRF2P COA7 GCAT SLC25A47 GMNC TH RP11-47I22.4 AC005281.1 BASP1 HNRNPA1P6 NREP GPR26 EIF1AD EID2B AMN1
COX6C PACC1 DNAJC18 EBAG9 OSGIN2 SMIM26 PRKAR2A DGKE MB21D2 OFCC1 RAB1A RND2 NME1 SEM1 AL049829.1 C22orf42 SRPK2 KLB TRNP1 COMMD9 ATP5F1E ANKRD30BP2 YIPF1 MAP1LC3C TMEM192
KMT5B EPS8L1 AMMECR1L NUP43 SSBP1 NIFKP4 ZACN XKR5 TXN VPS29 CCDC112 DACH1 UQCRB DACH2 USP29 KBTBD7 CDK8 PCBD1 GSDMA HRH4 ZNF285 EOGT AC105052.1 OR4A14P SLC30A2
SPAAR TMEM78 SMDT1 RP11-99A14.1 HSD17B13 NSG1 F2RL3 UBE2N LRP8 CARD14 TUBA1C NDUFB6 FOXL2NB VIPR2 KAT8 FAT1 CACNA1C RP11-586D19.1 METTL21EP SGCG UQCC6 ZNF785 JPT1 RP11-15G8.1 ADAM7
RP11-480I12.9 IL20RB PAK3 KRT18P59 LDOC1 ABCB9 NCAPGP1 GNPDA2 COX6A1 DPM3 ZCCHC4 TMEM167A CAMKMT GRID2 GRK4 AL513523.1 AL513523.2 COPS3 DHX36 CTD-2206N4.4 CHST10 TTC6 CREB3 LRRC37A9P LLNLR-285B5.1

Transcription factor: ZNF287 (zinc finger protein 287)
